Organism: Pseudomonas aeruginosa PAO1
Source: Gene Ontology annotations
Aspect: molecular function
Evidence codes: IEA electronic annotation

Genes annotated directly (1):
- phnW (2-aminoethylphosphonate--pyruvate transaminase): enables, IEA

GO term: 2-aminoethylphosphonate:pyruvate transaminase activity
Catalysis of the reaction: (2-aminoethyl)phosphonate + pyruvate = L-alanine + phosphonoacetaldehyde.
Identifier: GO:0047304
Synonyms: 2-aminoethylphosphonate-pyruvate aminotransferase activity; 2-aminoethylphosphonate-pyruvate transaminase activity
Parent terms: is a transaminase activity
